# Golgi to plasma membrane protein transport (GO:0043001)

Organism: Caenorhabditis elegans
Source: WormEnrichr library GO Biological Process GeneRIF Predicted zscore
Set type: genes predicted for the term from their co-expression with genes already linked to it

Genes (200):
F47G4.4 H10E21.5 noca-2 B0198.3 unc-18 K02A6.3 gly-6 C29H12.6 fln-2 lin-2 slo-1 unc-14 gpb-1 nep-21 F10G8.8 plx-2 klc-2 kin-29 hda-4 gfrl-1 pde-4 plc-1 unc-11 cutl-26 ptp-3
nkb-1 C34C12.6 max-1 tmem-184 unc-43 rig-6 hlb-1 spc-1 ZC247.2 C34F6.10 Y47D9A.1 lin-59 camt-1 soc-2 lrch-1 unc-2 peb-1 rhgf-1 sma-9 egl-8 C01B10.11 T19D12.6 lin-14 unc-13 jph-1
cest-19 zfh-2 lad-2 egl-44 aex-3 Y64G10A.7 dep-1 gei-1 unc-9 dre-1 unc-33 dnbp-1 R03H10.2 ctbp-1 madd-4 cgef-1 F13D2.1 egl-10 Y9C2UA.1 F07C6.4 apa-2 R04E5.8 nhr-41 tub-2 unc-86
ephx-1 syd-1 frm-3 hif-1 lim-9 ptp-1 hum-6 wdfy-3 nrx-1 unc-51 vab-19 F14B8.5 acy-3 rig-1 F32B5.7 gogo-1 rbf-1 lim-8 mpz-1 F25F8.1 che-2 shn-1 H11E01.3 adm-2 T28D6.4
kcc-2 Y43F8C.3 bam-2 W03G11.4 tpa-1 syg-1 atgp-1 jnk-1 unc-115 unc-79 bug-1 mca-3 madd-2 T23F2.2 rpm-1 pry-1 unc-83 prmn-1 ttyh-1 lev-10 exc-5 F43B10.1 ZK287.1 R07E4.1 nlr-1
C26D10.6 toca-1 dip-2 gcy-22 mlk-1 zoo-1 daf-19 jac-1 miz-1 lgc-39 nep-2 lin-17 magi-1 blmp-1 C11E4.6 unc-73 cfi-1 rgl-1 unc-24 sup-37 zfp-1 qui-1 unc-44 F28C1.3 K09F5.6
fdgt-1 nhx-4 K05F1.6 abts-3 pde-6 lin-18 tol-1 ttx-1 rig-3 wdr-62 klp-4 eat-6 ldb-1 jip-1 cdh-1 daf-5 toe-4 pitp-1 Y54G2A.26 egl-19 unc-10 unc-70 exc-7 kin-2 rpy-1
dgk-5 lim-4 dyn-1 Y73F8A.5 dgk-1 rbc-1 tsp-14 gid-2 F28E10.1 egl-30 mig-39 par-1 tmem-24 unc-53 gbb-1 fmil-1 rrc-1 cest-26 rga-9 zag-1 cdh-9 tax-6 cpna-5 tbc-7 unc-36
